GO term: positive regulation of fertilization
Species: Canis lupus familiaris
Database: Gene Ontology annotations
Description: Any process that activates or increases the frequency, rate or extent of fertilization.
Identifier: GO:1905516
Synonyms: positive regulation of syngamy; up regulation of fertilization; up regulation of syngamy; up-regulation of fertilization; up-regulation of syngamy; upregulation of fertilization
Parent terms: is a regulation of fertilization; is a positive regulation of reproductive process
Regulates: positively regulates fertilization
Aspect: biological process
Evidence codes: IEA electronic annotation

Genes annotated directly: involved in, IEA (4):
CCDC87, LHFPL2, CFAP69, PRSS37
